Organism: Homo sapiens
Source: Enrichr library Jensen TISSUES
Set type: genes or proteins expressed in a tissue or cell type
Resource: http://tissues.jensenlab.org/

Genes (68):
WNT1, NHLH1, BMP2, WNT3, OFD1, TTC28, CLPTM1, TGFB3, CENPL, OSR2, SNAR-H, IGFL3, TFAP2A, TBX10, RHNO1, LHX8, LBP, XKR6, GNAT3, KLHL4, IK, HOXA2, BPIFB1, MIR3649, TP63,
BARX1, NODAL, SHH, PRSS35, MTHFD1, BPIFA1, BMP4, FOXE1, SIAH3, GABRB3, BPIFA2, B3GLCT, MEOX2, CRISPLD2, MTHFR, NECTIN1, STAC3, SHOX2, ALX3, MSX2, TAS1R2, BPI, TGFB2, MSX1, FGF10,
SATB2, PTER, TBX22, BCL10, WNT9B, IRF6, HSA-MIR-3120-3P, PAX9, EPGN, TGFB1, MID1, FGF8, TMEM54, NANS, CLPTM1L, FANCL, SMCP, FGFR1

Gene list: Palate
